GO term: protein-arginine omega-N asymmetric methyltransferase activity
Species: Drosophila melanogaster
Database: Gene Ontology annotations
Description: Catalysis of the addition of a second methyl group to methylated peptidyl-arginine. Methylation is on the same terminal nitrogen (omega nitrogen) residue that was previously methylated, resulting in asymmetrical peptidyl-N(omega),N(omega)-dimethylated arginine residues.
Identifier: GO:0035242
Synonyms: protein arginine omega-N asymmetric methylase activity; protein arginine omega-N asymmetric methyltransferase activity
Parent terms: is a protein-arginine N-methyltransferase activity
Aspect: molecular function
Evidence codes: IBA biological aspect of ancestor; IDA direct assay; IEA electronic annotation

Genes annotated directly (7):
- Art3 (Arginine methyltransferase 3): enables, IEA
- Art9 (Arginine methyltransferase 9): enables, IBA
- Art4 (Arginine methyltransferase 4): enables, IDA PMID:14705965; IEA
- Art2 (Arginine methyltransferase 2): enables, IEA; IBA
- Art6 (Arginine methyltransferase 6): enables, IEA; IBA
- Art8 (Arginine methyltransferase 8): enables, IEA; IBA
- Art1 (Arginine methyltransferase 1): enables, IDA PMID:14705965; IEA; IBA
